Organism: Gallus gallus
Source: Gene Ontology annotations
Aspect: biological process
Evidence codes: IBA biological aspect of ancestor; IEA electronic annotation

Genes annotated directly (1):
- HIF1A (hypoxia inducible factor 1 alpha subunit): involved in, IBA; IEA

Genes annotated directly: involved in, IEA (4):
- AQP11 (aquaporin 11)
- EGLN1 (egl-9 family hypoxia inducible factor 1)
- NARFL (nuclear prelamin A recognition factor like)
- SOD2 (superoxide dismutase 2, mitochondrial)

GO term: intracellular oxygen homeostasis
A homeostatic process involved in the maintenance of a steady state level of oxygen within a cell.
Identifier: GO:0032364
Synonyms: cellular oxygen homeostasis
Parent terms: is a intracellular chemical homeostasis
